# Zinc deficiency

Organism: Homo sapiens
Source: Enrichr library DisGeNET
Set type: genes associated with a disease
Resource: https://www.disgenet.org

Genes (25):
ABCG2, ATXN7, CDH13, HSPA1A, HSPA1B, HSPA2, IGFALS, IL6, MIR21, MIR31, MT2A, NEDD9, NFKB1, NFKB2, PARP1, SCD, SCYL1, SHANK2, SHANK3, SLC30A2, SLC30A4, SLC39A2, SLC39A4, SOD1, TIPARP
